# ZIC2 (Zic family zinc finger 2) (part 2 of 4)

Organism: Homo sapiens
Source: GTRD 20.06
Method: at least one ChIP-seq meta-cluster of the factor in the promoter, -1000 to +100 bp from the transcription start site

Bound genes, continued:
UBN1, RTF1, CDIPT, RNVU1-21, ENTPD1-AS1, ENSG00000260924, CLDN23, AC026803.2, RNF227, FIRRM, GORAB, ENSG00000267475, GAR1, ENSG00000260403, COPS8, INSIG1-DT, JADE1, RXRB, KIF3A, UQCC6, EIF5A, ZNF304, AP3D1, LAYN, CUL4A,
UBE2A, DDR1, KSR2, RNY4, AL354892.1, MIR338, APTX, DYNLL2, JARID2, NDUFV1-DT, MBOAT7, ANAPC15, CTXN1, LOC124904522, SNHG28, HSD17B8, AL034376.2, RUNX3, AREG, NHERF1, ENSG00000237786, PYROXD1, PUSL1, RGS10, ECI1,
KANK1, CCSER1, DDX23, PCM1, ARL6IP6, SSBP1, AC022146.2, PCTP, RN7SL832P, PGM3, ZNF410, SIAH1, SETDB1, ZNF775, ENSG00000236643, AKAP8, BAZ1B, SRRM2-AS1, DTL, ENSG00000231292, HSPA5-DT, GOT1-DT, Metazoa_SRP, CYC1, RIMKLA,
SIK2, ELK1, ENSG00000280161, HSPB6, CCND2, KIAA1671, AC107373.2, WDR86, HRH1, AGPAT2, AL354861.3, STARD8, SUCLG2-DT, APOBEC3D, NCOA6, PELO-AS1, PTOV1, RPS29, GASK1A, ENSG00000249776, MTG1, MCM8-AS1, DRC12, IFT80, SLCO3A1,
ENSG00000283619, CCDC192, SENP2, MAB21L4, ENPP3, IGFL2-AS1, RBKS, ENSG00000283515, MRPL40, LRRC8C-DT, AC009093.2, ARSJ, HIP1, RAF1, ANKHD1-EIF4EBP3, ARMCX5-GPRASP2, MACF1, INTS7, AL732314.4, ARHGAP11B-DT, MAPKBP1, MYCBPAP, FGFRL1, NCS1, SOCS6,
CRIP2, CCDC183-AS1, TSPYL1, SEC1P, LOC101929566, ENSG00000203363, CRYBA2, CHMP3, PDE6D, RABGEF1, ZNF516-AS1, HOXD8, ENSG00000259374, COX6B1, SLC39A11, PRKAR2B, TSNARE1, C6orf141, KCNQ2, SSH2, DMKN, SLC16A14, COPS4, PEBP4-AS1, HDGF,
ENSG00000256717, ZNF79, PSME2P3, GINS3, ACO2, TMEM198, LAMP3, SOCS4, AC135048.3, RRS1-DT, RAD9B, MCM2, PRR15, GTF3C5, RPL17-C18orf32, ADAM22, BECN1, ANKHD1-DT, AARSD1, PKN2, NOP10, ZNF771, H2BC4, KRT17, DPYSL2,
TMEM41B, ZRANB2, SYVN1, APPBP2, ACY1, CRISPLD2, ENSG00000271430, ELAVL2, SCUBE2, FCN2, MICAL2, ENSG00000273106, GSR, HAX1, KRT7-AS, MCM9, TOMM6, AC010325.2, AC010201.1, VGLL3, CCDC85C, TEDC1, UGP2, HOMER3, GGNBP2,
TREX2, TMEM14C, GDPD3, FBF1, VWA8, APAF1, SEMA4B, FOXO1, KCTD7, HPGD, PRR5L, SYCN, AP006621.1, EPS8, LATS2, AVPR1B, ZNF143, ENSG00000163156, LINC00523, AC093512.1, PDZD8, C8orf58, MYD88, LINC00941, UCKL1,
ENSG00000254854, ATP23, OXER1, MRPL19, LINC02609, HACD3, H2BC3, ENSG00000234695, YARS2, SEMA4D, KRT8, CYP51A1-AS1, AC242426.2, MRPL49, PSMA5, SPTBN4, ST13, ALKBH7, IST1, SLC4A8, XNDC1N, COASY, RNF138, POLQ, ILF3-DT,
RNF14, SMIM19, ARPC4, FAM81A, SAR1B, STXBP3, SRP19, MRPL10, AC100835.1, RBM12, ZNF146, RBMS1, ENSG00000267340, ENSG00000237021, AL592494.2, NUDT9, SPINT1, USP7, MIR3913-1, EVA1A-AS, ZNF747-DT, FAM47E, EXD2, BAHCC1, RPS10-NUDT3,
FAXDC2, CFAP97, ENSG00000269533, SLC39A3, ARMH3, STXBP5-AS1, AL158211.3, MDM4, CCDC77, STING1, HCG27, DYNC2I1, KLHL18, LYPD6, GLB1, AL359397.1, UBAP2, AC007029.1, GPS1, GREP1, USP2, DEPDC4, MED19, OLFM2, BRI3BPP1,
GLMN, CCDC51, NKAIN1, GPX2, LINC03016, APOLTP, PNPLA6, TSPYL4, HIVEP1, CCDC38, EPB41L5, ENSG00000214999, FPGT, DYNLT2, AL359182.1, ENSG00000269859, ST3GAL5, AKAP19, HEY1, RPL31P24, FAM241B, PPP6R2, AC005841.1, LRRC71, ENSG00000236200,
PSMB4, LHX9, AFF4, VSNL1, LINC01778, BCCIP, ATP6V1B1-AS1, DNHD1, CHURC1-FNTB, RABL3, WDR91, ENSG00000283198, MIR3617, HS1BP3, ENSG00000260729, CILP, TEX9, CPNE8, ATG9A, ARHGAP44, PCBP4, ENSG00000278952, PRKCB, TBC1D9, RTN4RL2,
LSR, RBM8A, AL357140.2, AC104393.1, ENSG00000235408, CNPPD1, DDX18, LINC03015, LSM4, NLRP1, COXFA4, ENSG00000262481, ENSG00000238058, RPL8P5, LOC101929609, FXN, MEIOB, AURKA, NOLC1, HNRNPA3, CCDC106, LIX1L-AS1, STK31, AL121829.2, VWDE,
RFNG, CYB5B, LYPD2, ENSG00000235647, PPP4R3B, HTR5A, CACNA1A, NKPD1, EIF3L, TASOR, FAM131C, PDXK, RPL5, TMA7, DICER1-AS1, PHAX, RNFT1, GPCPD1, BAP1, ENSG00000237004, SRI, DOCK7-DT, IPO13, CEP44, SOCS2-AS1,
FBXO34-AS1, ZFP90, DHDH, AL663074.1, DHRS3, ENSG00000230612, GPR20, STRN4, ZNF574, SPIRE1, PATL1, MDC1, KRT17P3, SRGAP1, EPB41L3, HNRNPLL, CAMK4, GYG1, MSX2, HECW2, ISCA1, BRD1, IER2, ARL6IP1, ANXA5,
STK17A, ENSG00000226212, SNRPC, GALNT12, TRMT44, DNAJC9, ENSG00000276089, TOP6BL, FUNDC2, NET1, ENSG00000278217, SLC38A2, SPOP, TUBA8, UBE2F, ENSG00000272677, HLA-DPA1, FAM222A, SYN1, EPN1, AP000692.2, CAAP1, SGF29, PRCC, PSMA2,
CACNA2D3, PLCXD2, ENSG00000267395, LRP8, COQ7-DT, ENSG00000279164, ZC3H10, NMNAT2, SYCE1L, POT1, USP14, SANBR, KHK, MYL11, KPNB1-DT, AKAP3, CEMIP, DYSF, JADE3, NR4A1, LRP1-AS, AACS, SCARNA2, ENSG00000258675, ENSG00000196295,
RAB11A, AC092168.2, THAP10, ENSG00000225760, CDC42EP4, GET3, DOCK5, USP35, BLCAP, MLF2, RFFL, CTXND1, RN7SKP92, TAF12, HSCB, POP4, ZFAND3-DT, BUB1, ENSG00000261416, MIR34AHG, IGF2BP2-AS1, NUBPL, MEGF6, ZNF365, METTL3,
MYOM2, SPTB, SEZ6L, ZNF268, KLC2, RAB8A, ZDHHC14, MTMR7, SCAMP1-AS1, DSE, PDE3A, NAA80, TUBGCP3, USHBP1, SIM2, NIPAL1, FAT3, NFE2L2, CREBBP, MAP3K12, LIMK1, GET4, RPS5P5, FRAT2, RNU4-29P,
ZKSCAN2-DT, ASPSCR1, RPL12, DEPDC1B, AL121759.2, POP1, NCOR2, SASH1, KLF16, LINC01762, NUDT11, AL390866.1, ZBTB7C, ENSG00000272384, TOB1, WDR62, GAA, USP38-DT, CSNK2A2, CYBA, HIBADH, LOC124900305, ELAPOR1, RTN4RL1, MTTP,
AC090826.2, LOC112268270, PRRG1, TMEM39A, SRSF10, CPEB1, IKZF4, NAA40, LOC105372295, TM7SF2, TRMU, ENSG00000228056, TMC1, LOC124902769, KIF21A, MANBA, AL023803.3, ENSG00000249673, ANP32B, CRADD, DNAJC17, B3GNT3, PTRH2, AK1, CITED1,
PITPNM1, AP1G2, SLC6A2, CREBRF, ARMC2, USP3-AS1, METTL21A, SDHAP2, SLC2A4, DALRD3, UBE2S, ELP4, COG6, MRPS28, DZANK1, GCDH, TECPR1, ENSG00000276805, ENSG00000274798, TMEM170A, DESI2, MMP15, PCNA, KLC1, DUSP15,
KDM4C, RAP1GAP2, TENT4A, ANXA11, FKBP8, AC023300.1, HECA, AL163953.1, MIR23A, AQP3, LINC01607, ENSG00000234690, PDCD5, LRRC46, AC254629.1, AL023881.1, MAGOHB, SMG9, ENSG00000205534, TMEM123-DT, CTNS, HSF1, CHMP4A, VWA3A, POGZ,
SLC47A2, SLC20A2, EIF6, HSPA9, GPRC5A, PRKG2-AS1, SLC16A5, ENSG00000255835, C19orf25, TMEM222, SLC2A8, COPZ1, ANKRD20A5P, AC051619.8, PHF3, RNVU1-6, CCS, NRCAM, PTPN6, SLC25A3, ANXA6, AC118755.1, APBA1, TBX21, RHBDD3,
LRP5L, EPM2AIP1, B4GALT3, RAB5IF, PIP4P1, LRRC40, LPIN3, TXNDC9, SEPTIN10, SNAPC3, ZNF821, DLAT, SLX4, DNAJB5, ACKR2, ACSL3, AK9, PACRGL, ZFAND1, TMEM230, RPL7P30, ALS2CL, TFRC, ADGRE5, EXOSC3,
HSD17B14, CERS6, FEN1, HEYL, LTN1, DAPK1, NDUFS3, EIF3H, VWA8-AS1, CREM, RPS12, YTHDF1, COA6, EEF2K, MYL6B-AS1, FAM20B, TRPC3, TSNAX, MSMP, LINC02044, SF3B5, PCDHAC2, LYAR, CDK4, ZNF213,
LASP1, PUM3, EMG1, CTDP1-DT, FERRY3, PDIK1L, GRN, ENSG00000272205, ENSG00000133961, CEP170, UBE3D, WARS2-AS1, CEP63, TMEM79, DUSP14, AC005695.3, AP006621.4, KLHL25, SIKE1, ABR, RTKN, ENSG00000282827, RAVER2, PSTPIP1, SNRPD2,
FBXL6, ANTXR2, H3-3B, SLC25A25, SRRT, AC134772.1, SEPTIN4, TBPL1, ANKMY1, PDPN, MUSK, SLCO4C1, FLI1, BTN3A2, LDLRAD1, C4orf36, ATRAID, GHITM, PARP2, PPIP5K2, ALOX15, CALU, UBE2B, MIR5700, DNM1,
LGALS12, SH3BP1, ENSG00000224671, PPFIA3, AP001893.3, AHI1-DT, UACA, RNY1, TLL2, GEMIN4, CCNL2, AC074032.1, LOC107986768, HERC5, PDE4D, AC110285.6, PEX10, PAK1IP1, SNX13, FOXO3, CD276, ATP5MFP1, ENSG00000232065, TCIRG1, BICC1,
HTR2A, MGME1, CAPZA2, MNS1, SEMA6C, AC013394.1, WIPI1, PIGO, P3H1, CALM3, ENSG00000267120, AC124067.4, ENSG00000267750, CBR3-AS1, BSN, PLEKHO1, HOXB6, ALG8, ENSG00000265916, ENSG00000224157, PTOV1-AS1, CARD8, SELPLG, KDSR-DT, ADAMTS6,
ATP5IF1, AC091212.1, NEMF, SNX30, PRP4K, ENSG00000249650, ANKRD18B, CTDP1, PAQR3, RAD50, BFAR, ZNF468, PNPLA3, FAM3B, DOC2A, MAN2A2, ENSG00000272525, ENSG00000249116, ENSG00000283590, ENSG00000256646, MIR8077, AC026191.1, ENSG00000228144, OGFRL1, ATG101,
TAF10, ATF7, ENSG00000279610, ACTG1, ACADM, C1orf105, ELF1, EBAG9, AP002433.1, PER2, ENSG00000272969, BMPR1B, EIF3J-DT, C1QA, AL109614.1, CEP41, RAB11B, DDX43, PLS3, CRACD, ENSG00000178636, ARHGEF4, SP7, ARHGAP4, P2RY6,
PSMA1, RAB23, LIN54, LOC105370489, RBP1, GAS2L1, CCDC134, MYO15A, KHDRBS1, CHGB, VPS33B, MAP3K9, YLPM1, PIGG, CEP55, TRA2A, FXYD7, MOV10, JMJD7, FAM163B, NTMT1, CNGA1, AP000317.1, DIS3, PYGO2,
LINC01210, MIR4497, PSMB1, PDCL3, S100PBP, TEAD1, DGKA, ZNF248, TMEM62, RARA-AS1, GTF2IP12, LRRC8C, SCLY, ENTPD6, CBX3, TNS1, LHX2, SYNJ2, SENP3, TOM1L1, SET, AC079305.3, DUSP19, NPBWR2, LMO7,
STX3, TAF1C, C1QTNF6, HM13, NADK2, ENSG00000216621, AC015802.4, ENSG00000225727, MIR3180-5, COX7A2, NBPF12, SNAPC4, CACTIN-AS1, ENSG00000232104, ENSG00000257327, ADGRA1, BLTP2, LINC01359, CWC15, AGAP1, DKFZP434A062, GOPC, COL6A1, FOXQ1, ENSG00000237126,
ZBTB41, CRAT, ENSG00000255513, SEMA4C, ROR1, RANBP2, LINC02205, AC078850.2, ENSG00000273049, ENSG00000225745, TLE3, IMMP2L, MMP17, ENSG00000250522, ETFDH, SMIM10, IFNGR1, ZFYVE27, MON1A, HHEX, ADRA1B, TBL3, ENSG00000260565, ENC1, AL645608.5,
ANO7, SOX18, PPRC1, SNORA9, SLC25A37, MKKS, CFD, CENPBD1P, PPM1F, CFAP157, IMPDH2, EWSAT1, EIF4ENIF1, AC211476.2, RNASEH1-DT, CDC42SE1, NDOR1, AC008897.2, GLUL, GUF1, ZNF547, GPR108, DBT, MTA1-DT, CTSK,
BOD1L1, BBX, EIF4EBP1, DYRK3-AS1, ABL2, LINC00160, GPR107, CEBPA-DT, ENSG00000200304, ELP2, TOR1AIP2, DLG2, SYNGR1, MYO5B, PEDS1, ENSG00000263884, NOL12, ZNF497, AMN1, LINC02192, CCNT2, ENSG00000151067, BDP1, ZFAND5, HGFAC,
RAB11FIP3, BASP1, INO80B, LINC02798, CAMTA1, TMEM217, WT1, AFF3, ERCC1, SHROOM2, SPHK2, AC011815.1, TENM4, MIR3972, GPR199P, CNIH3, TTLL9, ZFHX3-AS1, TWF1, ANO6, ENSG00000232504, RAB17, CFAP96, RACGAP1, ENSG00000226054,
DPF1, LBHD1, DNAAF4, SLFN11, ENSG00000267416, SLC1A3, GSPT1, FGF14-AS2, ENSG00000272853, TRIB2, LRRC27, ENSG00000279901, LINC02846, AC012313.7, RRAS, STK16, VARS2, ZNF767P, BRF1, TTF2, MGRN1, ARFGEF3, CEP83-DT, ENSG00000266989, ZNF544,
ENSG00000279142, WWP2, WDR82, MBP, ATP6V0C, WDR45, VPS51, ACTR1B, ZFYVE19, TOB2, ELF3, LIPH, TRAPPC2B, FGD5-AS1, EIF4B, SRPRA, UBLCP1, PCBP2, CRYBG2, AIDA, AP005264.1, HYI-AS1, SERPINH1, ERH, RPL26P8,
RNU5E-4P, DPY30, SMOC1, OGFR-AS1, MIR1587, TMEM126A, CDS1, ATOH8, CALML6, MYOCD, SLC67A1, LZTR1, AL132857.1, ENSG00000224086, DDX49, COQ9, GPATCH8, ZDHHC8BP, GGA1, MIR4309, INO80E, MARCHF1, AAAS, MOCS2-DT, CD55,
LRRC8A, CCT3, SDHAP3, NAA10, PRPF8, CRTC3-AS1, RDH10, AHCYL1, ENSG00000234928, MRGPRG-AS1, ENSG00000261459, WDR77, BCAT1, KDR, ZNF280D, NSUN6, RHBDD2, SRSF1, AL133215.3, HSD17B11, MICB, CBX8, B4GALNT3, FREM2, AL359764.1,
CCDC28A, ASCC1, ENSG00000226478, MIR3621, CLIP2, ENSG00000245910, BACC1, ENSG00000250349, SHISA5, MTHFR, GAPDH, GMNC, ALPK2, VGLL4, ENSG00000265794, NEBL, ITGB5, UBQLN1-AS1, LINC02029, ZNRF2, EPS15, MIR4458HG, TMEM242, MCM6, CD37,
KIF14, TMTC3, SLC14A1, ANKRD31, DEAF1, TPP2, CBR3, CXXC1, LINC02965, ARHGEF38, KDM4D, HEBP2, RTKN2, FRMD4B, ASB16-AS1, SLC3A2, CHRM1-AS1, DDIT3, LOC124900339, AL358781.1, RND3, INTS6L-AS1, POLD4, BCL2L13, HILPDA-AS1,
PLK4, MIR4466, OTUD4, ANXA1, PRKAA1, NEURL1, SFXN5, FLNA, STT3A, ATF7-NPFF, MAPK6-DT, MED12L, CFTR, PDHA1, SH2B3, BEND3, PTPRK, PPP1CC, MRPS2, LINC00665, EEPD1, NMRK2, TOM1L2, NDUFB2, UFC1,
CTCF, ZSWIM6, SCUBE1-AS1, CNIH3-AS2, DHX36, SNRPB2, ELAPOR2, IP6K1, BACE2, ENSG00000253290, CDRT15P3, ZNF668, SPTY2D1, NUP205, ZNF263, HSD11B1-AS1, PDZD7, ENSG00000280233, GALNT10, AC130343.2, ENSG00000280440, PML, SYNRG, MYOF, FOXP4-AS1,
RPA2, ARK2N, AC004803.1, SLC25A1, AAR2, SEC24B, CCDC120, ENSG00000263017, HCG9, PIAS4, SPRTN, IKBKE, AL358472.4, HSP90B1, AC092265.1, ZNF335, CCZ1P1, NBPF15, MEP1A, LINC01145, PMEPA1, GPR137B, ENSG00000272195, LNCOC1, MRPL41,
ENSG00000259641, TESMIN, CCNB2, RNU6-920P, RPUSD2, ZNF654, PPM1K-DT, LHFPL5, LOC124907725, TRA2B, AKIRIN1, H1-8, KLHL2, LINC00467, GSTM2, NSFL1C, HAGHL, GLUD1, SMO, MCRIP2, RNU1-23P, RANBP1, GPC1-AS1, SNORD27, CCDC22,
TXNIP, NEIL3, LARGE2, TM9SF4, LOC124901355, GIGYF1, TLE4, LOC100507053, PIGO-AS1, CAPN1, AUTS2, GLE1, RBM42, FENDRR, TUBB4B, UBXN6, MAMSTR, LRRC24, DRC1, BIRC5, MYL5, H2BC26, LINC00473, MAP3K10, CDC25B,
CHPT1, RNVU1-31, TM7SF3, TBC1D10B, ZFAND4, OPA3, KIF15, IRX5, SLC16A9, SGK1, IL15, TRMT1, ST6GALNAC2, A1BG-AS1, SSR4P1, METTL18, SLC6A9, GRAMD2A, ANO8, RPL9, ATP1A3, CCPG1, MICOS13, RHBDD1, SLC39A14,
FBLN1, AL451069.2, SLC10A3, TPM4, ENSG00000164616, MPP2, CCT8, CHRNA3, PGAM1P5, PRPF6, AC027449.1, MTA2, NEIL2, LRRC42, ZNF28, CCDC97, VPS33B-DT, MRPL12, TACR2, MYRIP, ENSG00000263063, TP53INP2, AC022784.3, MRPL1, PLS1,
LINC01215, ZNF721, DNAJC4, CCDC150, MTA1, AC116036.2, DNAAF3, HMX3, PKD1-AS1, SLC2A11, TIMCC, FBXO9, PKD1P6, STX19, TPR, CD8A, MLH1, C5orf24, AC118755.2, VPS13B-DT, LRCH4, SUPT6H, SH3RF2, HINFP, ARL5B,
BYSL, ENSG00000256128, ERGIC2, ONECUT1, ALG13, HIPK2, GSAP, PPA2, UBE2Z, BMP1, MSANTD1, KTN1-AS1, OSGIN1, AC110285.5, LBX2, FEM1B, GCAT, CT66, CROCCP2, CYP26B1, ENSG00000224311, ARSK, RNASEK-C17orf49, NSUN4, AL359258.2,
HSD17B2, TFEB, FDPS, ENSG00000241990, KSR1, PDE11A, MAFB, SCMH1, MRPS5, BCL10, AC139493.2, ELMO1, LINC01664, ITGAL, WASF3, PEX1, ZBTB1, RBM24, AC064801.1, RIPOR1, ENSG00000283403, MARCHF6, DLST, ENSG00000271888, ZNF805,
PLEKHG1, DPH1, SNX10-AS1, AC092944.1, ENSG00000249352, ENSG00000217041, C2orf92, PRPF31, STC2, GPR156, TSG101, DLG1, LINC01775, TRIM37, PAIP1, FBXO28, SH3GLB2, VILL, NYNRIN, TFCP2, CDC42, OSBPL5, ENSG00000259066, GRK3-AS1, DPH6-DT,
NOL10, LINC02166, DNAI3, CDR2-DT, TOR1B, RAB2A, RCBTB2, SERPINI1, ACAN, PPP1R14C, SEPTIN5, NGDN, COPS5, PRRT1, POFUT1, DGKQ, PPT2-EGFL8, LCE3A, AMPD2, ENSG00000204060, PLA2G4E-AS1, AADAT, CLDN2, CCDC163, PDE4D-AS1,
LOC124900372, C1GALT1, AL034428.1, DGKH, POFUT4, AL121944.1, RHCE, ACTB, GCC1, BSG, TEX29, GNAQ, AP000842.1, SNORD17, ENSG00000283251, POLA1, AC112495.1, VTRNA1-2, SLC2A4RG, HTR6, NIPSNAP3A, AP1G1, SLC31A2, PDGFRL, ADAMTS7P4,
KLHDC2, AL157813.1, TMEM203, KLHL24, UPRT, CCDC122, RCE1, KLF2-DT, PTGER1, CCNI, ENSG00000254427, DPYSL4, PTPA, RPL18, HCFC1, ARC, ENSG00000283040, ZNF831, FLVCR2, RHPN1, COPS8-DT, ENSG00000235121, GART, PIGBOS1, PIERCE2,
ENSG00000167774, RUSC1-AS1, RSRC2, RN7SL346P, ODAD1, STAT3, ZNF774, AC010271.2, SRBD1, LOC124902629, DDX5, ITGA3, SNHG29, KLHL28, TOP3B, SLC35A5, ZNF385A, IGSF9, KLHDC10, CARHSP1-DT, PANK3, BMP8B, PPM1B, MIR3939, TUBGCP6,
ACSBG1, ENSG00000272693, PDXDC1, DOLK, TLNRD1, MIR1302-3, USP32, GPN3, CASP10, AC022613.2, SLC67A1-AS, TOP2B, PSMA3, SUPT3H, PRECSIT, HOMER1, TVP23B, ETV4, RPS5, SLC13A4, PHYH, CCT4, ENSG00000278334, SNHG15, LINC01411,
SNORD58B, ENSG00000256827, SEMA7A, FGGY, TULP4, EXTL3, ZMAT2, TTLL12, SHB, AOPEP, SH3BP5, CAMKMT, ANKRD13D, LINC01275, AC020910.5, CCDC88A, FP565171.1, TPSP2, SNX25, CASP7, DHRS4, RHOBTB2, ASIC4, VPS11, WASHC4,
CDC14A, FLAD1, ENSG00000268230, CCDC47, ATF6-DT, FAM131A, ADCY7, ENSG00000214559, ACOX3, FKBP3, ATG16L1, C1orf232, TRAF3IP2, TENT5A, ZNF860, ENSG00000186369, UBE2D3, RNASET2, RPS6KB2, ENSG00000279757, ABT1, TENT4B, AL645608.2, PRR13, HNRNPL,
CDCA8, NGRN, NINJ1, SLC6A1, ALS2, CRK, BBS7, DNMT3A, KLHL11, AL691482.3, FAM78A, PNPLA7, AC243547.2, ABHD14A-ACY1, C22orf39, CCDC9B, IGHD5-18, UBOX5, SPRYD3, ATP5PO, ENSG00000250564, PCSK7, FAM41C, HERC3, CDCA2,
ENSG00000234678, ZGPAT, ZNHIT2, ENSG00000229989, CHAC1, SPNS2, SLC11A2, SUN1, RAB5B, DPY19L2P1, COL7A1, ZPBP2, SRP14, CYREN, NR4A3, THRAP3, NDUFA9, CASC3, CYTH3, UFD1-AS1, MTURN, PPT2, NDUFB10, PDCD7, UBL7-DT,
AGL, GMNN, RPL37A-DT, ZCRB1, LRRC8E, SYT8, RAB14, TLX1NB, NKTR, AGO2, ENSG00000259316, NDRG4, CIITA, NDUFV1, WEE1, SMIM26, ENSG00000256591, PSMD8, ENSG00000223725, AGFG2, RBM38, PAPOLA, ENSG00000260537, EPHB3, HOOK2,
GET1, HDAC4, ZNF563, PPP1R16A, NOS3, CSNK1A1, ENSG00000197099, PPP1R18, MBD6, SLC7A2, IGF2BP1, LCAT, RHOJ, ENSG00000281039, AC140725.1, ENSG00000234353, TNPO3, SLC9B1, OSBPL6, THADA, ABHD17B, RRAGD, SUN2, MRPL22, TMEM200B,
WDR55, ENSG00000273297, L2HGDH, RIBC1, FAM13C, NUDT4, NBPF9, TXNDC12, POLD3, SSTR5, LOC107984948, SSU72, SMPD4, ARAP2, AC135050.4, CASZ1, APBB2, PAQR4, KCNQ1, SBK1, S100A16, GCFC2, MINDY2, CDHR3, VTRNA1-1,
ELFN1-AS1, GGCT, S100A2, CDK5, AC114488.3, LINC02226, ARHGAP23, RRP12, MYBL1, LINC00574, ZBTB14, TBC1D22A, AGBL5, NPM1, ZNHIT6, FAM168A, NOP9, ENSG00000278966, PTPN18, NIT1, SYT2, ENSG00000225981, ENSG00000267618, AC139149.1, AF111167.1,
TGS1, CAD, FTCDNL1, MIR3681HG, MTUS1, GMPPB, MRPS17, ELP5, FBL, ENSG00000250938, SEC61G-DT, MCCC1, C1orf53, ENSG00000248015, SOD2, FLCN, NUP133, CIAO3, TIMM13, TRIP10, ENSG00000260526, WRN, ENSG00000262879, VRK2, CMTR2,
PVR, ST6GALNAC6, SNHG3, COL4A2-AS1, ENSG00000266575, NAB1, SLC25A21, USB1, TMEM105, MIR200CHG, GTPBP1, NUP210, POLH, PCSK9, ENSG00000258101, BTG1, TAF7, TEX2, RPL35A, PRR5-ARHGAP8, POLR3G, DTWD1, KDM3A, PKN1, LMBR1,
NECAB3, LOC124905119, NGFR, PRRC1, ZKSCAN2, ARHGAP18, SCNN1A, AKAP17A, CAPZA1, SPECC1L-ADORA2A, FAM237B, DDX10, RNF32, AC009097.4, TTC32, AP002761.2, FRMD5, CCNYL1, SRGAP2C, DHRS12, ITGA4, H2AZ2-DT, BCL2L12, NHSL3, TACR1,
PHB2, PPP1R13L, TLR5, ACTR3, ENSG00000257953, S100A1, KIF18A, CPSF7, MAP3K7, STXBP6, GRK4, MITD1, YWHAZ, USP54, UNC13B, TRIM8, SMIM1, BCL11B, AL158152.2, ADGRL1-AS1, SYNGR4, NAA38, TAF11, C17orf67, ZNF575,
ENSG00000273015, CA2, VCL, C5orf22, MARS1, ENSG00000277602, GTF2H3, TNRC6C, RPL21P122, GUCD1, P3H2, SELENOM, GRAMD1A, LINC01392, GRWD1, SRPX, WDR20, TNS3, KRABD3, CCDC40, DCAF6, UVRAG, SS18, ZNF296, DCTN4,
CEMIP2, LZTS2, NSMCE3, UBXN11, RAPH1, OGFR, ANKRD11, UEVLD, FHAD1, ETF1, SCO2, SMPDL3B, MIR4425, COPG2, TRIOBP, AL645941.1, NOS2, RBBP8, AC090844.2, ENSG00000267022, OSGEPL1-AS1, AC100793.2, CHM, SYDE2, SBNO1,
TRIB1, AC020656.2, ENSG00000273249, LYRM2, OTUD7A, RNMT, SETD5, MLPH, FAM131B-AS2, PPP1R27, HILPDA, LRRC55, GPSM3, ENSG00000258325, RILPL1, FSCN1, SCGB1D2, SLC61A1, PFKM, TCF7L1, B9D2, PARG, KRTAP12-3, MYEOV, MUC12-AS1,
DRC4, ZNF571-AS1, FAM187A, RAI1, PPM1D, CCT6A, HPS5, ENSG00000277460, ENSG00000271129, PRDX5, TPST2, NOC3L, WNT5A, RNASEH2B, TIAF1, HOXC13-AS, BATF3, HEMK1, ABHD15, TERF1, ENSG00000253618, ENSG00000271361, TRIM66, OSBPL3, KLK11,
ENSG00000263312, APOLD1, CLASP1, PKMYT1, PARK7, ENSG00000231441, KIF20B, CD151, RN7SKP114, PAXBP1-AS1, TRIM62, POLR2B, MIEF2, GATA4, FBXO17, IL12A, RNFT2, LOC124906712, INO80B-WBP1, PLEKHG4, MNX1, PPIF, ENSG00000197536, ZNF697, SLC4A7,
SNORD46, GEMIN6, KLF13, BOC, LCMT1, BHLHE41, DSCR10, TBCK, ENSG00000277830, ZWILCH, SPPL2B, NSMCE4A, FO704657.1, SLC22A5, RCN2, ARHGEF3, ANKRD23, ANKRD36, MIR4669, DDX51, MKRN1, RPS3A, ENSG00000176124, SAPCD1, TMUB1,
KRTAP5-5, HPS4, ZBTB17, ENSG00000244153, ENSG00000272086, BCL2, ENSG00000236474, IRF8, OAS1, MAP2K3, CELF2, ANKRD13C, EIF3E, TACC2, PPP2R2D, ARMC3, COL8A1, ERICH1, LOC127814295, PLD1, EXOSC7, PSMD5, SNX24, CLN8-AS1, AC074194.1,
SMAD4, BRWD3, DNAJB11, KCTD21, BCL2L11, PRC1, NUDT18, HLX-AS1, TSPAN4, TXN2, DLK1, CHIC2, PHF11, LY6K, RAD18, SIM1, USP20, AC004241.4, EDF1, TCF25, WDR43, ACY3, CIAO1, RPL23AP5, SLC33A2,
TNKS2, L3HYPDH, TMEM219, RETREG3, MYG1, LOC124903852, FBXO24, CD70, ENSG00000269896, POP5, SIVA1, DGKE, VARS1, DNAJC18, LOC124905176, DENND11, CFAP410, ENSG00000100101, MAP4, DIAPH2, GSN, IGLV7-46, THOC5, GRK6, MAP2K6,
ARID1A, GDF9, TRMT5, MCF2L2, ZNF441, DDX21, ISL1, ENSG00000230310, REEP2, FCSK, FBXO16, HEXIM2, NSD2, C19orf47, AC092117.1, BISPR, MAGOH, ADAMTS10, NT5DC3, KATNA1, PIK3IP1, SPAG9, DMTN, BCL7B, DISP3,
ENSG00000226580, MLLT10, SMAD6, XRN2, ODF2L, ATP8B3, INTS6, RPPH1, CPD, GRK2, SLC29A1, FANCI, SLC22A2, RN7SKP276, NDUFB6, ENSG00000237879, C16orf46, ACBD7, ENSG00000214347, SUSD4, PRKACB, HIGD1A, RPL22L1, PWWP3A, RIDA,
SLC12A4, RNF150, XXYLT1, DOCK10, CDC37L1-DT, PAF1, LARS1, CAST, USP38, ZNF444, PIERCE1, ENSA, RECQL4, CRIP1, BRAT1, EXOSC9, ZNF23, ARHGEF6, DHCR7, FBXO27, FNDC5, HSP90AB1, TRIM33, TSPAN32, TRIM2,
LOC101927344, ENSG00000280168, NOXA1, RNU1-6P, ARL14, NMNAT1, H4C16, CTDSP2, TRIM35, SOS2, PDRG1, RNF38, TBC1D16, ENSG00000256966, SEC14L3, MAPKAPK3, COCH, SVIL-AS1, AL355075.4, CDKN2C, DEFB123, GPR137C, ENSG00000196951, STAT6, CDKL1,
AGRN, RANBP6, TLE2, ECPAS, NDUFV3, SERP1, IRF6, ENSG00000224093, MED16, RESF1, ATL2, TUNAR, RFX3, RPS3, PDS5A, MIR4531, HRAS, CHD2, TACC3, PCK2, VCPKMT, RRP1, TPRA1, TNPO2, PELI3,
AC021534.1, H3C12, SDCCAG8, OTULINL, OLFML2B, SPTBN5, STXBP1, TIGD5, POLB, DYNLL2-DT, HERPUD2-AS1, STON1, ACBD5, LINC03057, GTSE1-DT, WBP2, LOC105370906, CFAP206, ENSG00000267113, ENSG00000221990, ADH5, RNF123, ATP9B, SLFN5, THEM6,
VMP1, ZNF530, ENSG00000267001, C1orf35, TMED5, NADK, RNU6-784P, DNPEP, NMU, PPP2CB, ETV6, TFR2, CR2, PIK3R4, ZBED11, MDP1, SYNPO2, FOXJ2, CENPL, ZNF354B, HOXA10-AS, MYBPHL, RDH10-AS1, METTL23, AC022509.3,
AASDH, SKA3, SETD9, PIH1D2, AC012442.2, LOC105371430, IRS2, AC020658.5, COX14, C1QTNF12, CCN2, LLPH, AL157904.1, RPL4, AC001226.1, CNP, ENSG00000251484, EFCAB6, EGR2, KRTAP10-5, HSPD1, KDM5C, DENND4C, SLC18A1, NOL3,
PPP1R8, ENSG00000168746, ZSCAN30, SATB1, TMCC2, ORC5, CUX1, TSLIG2, KCNMA1, MBTPS1, ENSG00000272662, MIR4488, PIGL, TMEM147-AS1, PTPN1, CAV2, PEF1, TTC28, CHST1, TMEM116, ENSG00000253126, SEC31A, TMEM135, CNDP2, DUSP4,
TXLNA, PRPSAP2, PRPF38B, BCL2L15, AP004609.1, REEP5, SOBP, AL139288.1, LINC01703, OXLD1, MED28-DT, ABCF2, RAB3D, PDGFA, IL12B, MORF4L2, PRKCQ, LINC02253, SDE2, MAD2L2, C10orf67, LINC01864, AC023794.5, CHD5, MSH4,
EML3, BSN-DT, SKIC2, CD47, SMC5, SYNGAP1, RASL11A, SHANK1, DDX6, PHOSPHO1, ABTB2, AC136475.7, OAZ1, JMJD8, UTS2B, DAG1, PTMA, LINC01567, ACYP2, GNB1-DT, SNORD45C, CHLSN, PAFAH1B1, TNIP1, ZNF565,
EEF1B2, USP2-AS1, LOC107984643, AC079834.2, TMEM187, BRIP1, SNRPA1, RN7SL633P, PSENEN, FOXA3, PACS2, AC027801.1, LENEP, PRDM8, FBXO34, KIFC1, SLC39A13, PDE7A, MCM10, MTHFD2L, PPARG, ENSG00000237265, BNC2, CSNK1G3, WDR74,
MED18, CABIN1, ENSG00000237352, GYS1, MIR4522, YJU2, SGPP1, HES1, XBP1, EVA1A, ZNF568, SEC24B-AS1, RTBDN, GIPC1, UBAP1, ENSG00000254860, RNVU1-2, SGO2, ORMDL2, PDPR, RNU4-67P, RAD51C, MED31, AC010205.1, UBASH3B,
BCAN-AS2, SNORD87, HIST1H3C, NUP153, TMEM267, ENSG00000262903, ENSG00000279827, SPACA9, PHF14, NSG1, BMP7, KCNK9, NR2F6, PLAUR, PSMC2, WDHD1, MIR4634, ZMYM5, LINC03011, TMEM54, UNC79, GATA6-AS1, ZNF518A, NR1H2, OGT,
DOCK7, MIR3934, ENSG00000228274, USE1, PARVG, LIPT1, SPATS2L, ENSG00000258048, CHD4, GRIP2, CRABP2, GARS1, TATDN2, TAS1R3, LRRC1, ENSG00000223635, DLL4, MS4A8, OTUD1, ESCO1, PSPH, TFDP1, NKILA, MIR4664, TOMM7,
AGR3, DVL1, VSIR, STK32B, ENSG00000233806, ABL1, AL356859.1, DCLRE1B, ENSG00000279393, C8G, ZNF528-AS1, KCTD21-AS1, SUZ12, ROCK2, MSRB3, RPS27L, LIG3, ABHD16A, LPP, NPTN, CGGBP1, FRAS1, ACIN1, CGRRF1, AC091045.1,
DIMT1, MAST3, ACP2, COQ10A, STKLD1, MVK, USP33, TBX6, HMCN2, TADA3, HEY2-AS1, UNKL-AS1, AC010980.1, DHX35, STIM2, GLI4, EXT1, UNK, NR5A1, MAGI2, ELOVL5, ENSG00000272921, HAUS6, PEPD, TOMM40,
MAGOH-DT, SZT2, XRCC2, OTUD6B, MLKL, ENSG00000279744, LOC101927845, DDX17, ELL2, RPLP1, SPHK1, LGI4, IL23A, MED6, HNMT, LOC105378482, NDUFA7, KMT2A, MEN1, TM4SF19, ENSG00000186448, FBXW9, RHOBTB2-AS1, HDAC10, RETREG2
